Palaeocheloctonus madagascariensis: curated Gene Ontology annotations
Source: UniProt-GOA
Evidence codes: EXP inferred from experiment

extracellular region (cellular component, GO:0005576)
- Q8MTX2 (Cytotoxic linear peptide IsCT2): located in, EXP PMID:12054688
- P0C1Z4 (Potassium channel toxin kappa-KTx 2.3): located in, EXP PMID:15631621
- Q8MMJ7 (Cytotoxic linear peptide IsCT): located in, EXP PMID:11520071; located in, EXP PMID:12054688
- P0C1Z3 (Potassium channel toxin kappa-KTx 2.2): located in, EXP PMID:15631621
